Organism: Homo sapiens
Source: Enrichr library DSigDB
Set type: genes related to a drug: targets, kinase assay hits, perturbation signatures and literature links
Resource: http://tanlab.ucdenver.edu/DSigDB/DSigDBv1.0/

Genes (15):
- IDI1 (isopentenyl-diphosphate delta isomerase 1)
- HSPA1B (heat shock protein family A (Hsp70) member 1B)
- HMGCS1 (3-hydroxy-3-methylglutaryl-CoA synthase 1)
- CYP3A4 (cytochrome P450 family 3 subfamily A member 4)
- DNAJB1 (DnaJ heat shock protein family (Hsp40) member B1)
- TNF (tumor necrosis factor)
- ZNF628 (zinc finger protein 628)
- SQLE (squalene epoxidase)
- IL6 (interleukin 6)
- AR (androgen receptor)
- IL2 (interleukin 2)
- ZBED8 (zinc finger BED-type containing 8)
- ESR1 (estrogen receptor 1)
- JUN (Jun proto-oncogene, AP-1 transcription factor subunit)
- AHR (aryl hydrocarbon receptor)

Set: propanil CTD 00004257
